Unclassified pentosyltransferases (PENT-U)
Drosophila melanogaster, FlyBase gene groups

Identifier: FBgg0001135
Parent terms: subgroup of Pentosyltransferases (PENT)

Members (4):
- Aprt (Adenine phosphoribosyltransferase)
- kri (krishah)
- r-l (rudimentary-like)
- Tgt (tRNA-guanine transglycosylase)
